GO term: steroid biosynthetic process
Species: Saccharomyces cerevisiae S288C
Database: Gene Ontology annotations
Description: The chemical reactions and pathways resulting in the formation of steroids, compounds with a 1,2,cyclopentanoperhydrophenanthrene nucleus; includes de novo formation and steroid interconversion by modification.
Identifier: GO:0006694
Synonyms: steroid anabolism; steroid biosynthesis; steroid formation; steroid synthesis; steroidogenesis
Parent terms: is a steroid metabolic process; is a lipid biosynthetic process
Child terms with annotated genes: sterol biosynthetic process (33); phytosteroid biosynthetic process (28)
Aspect: biological process
Evidence codes: IEA electronic annotation

Genes annotated directly: involved in, IEA (4):
ERG26, ERG27, ERG6, GRE2

Further genes annotated to more specific terms (30):
AIM33, CYB5, ERG1, ERG10, ERG11, ERG12, ERG13, ERG2, ERG20, ERG24, ERG25, ERG28, ERG29, ERG3, ERG4, ERG5, ERG7, ERG8, ERG9, HMG1, HMG2, IDI1, MCR1, MVD1, NCP1,
NSG1, NSG2, PDR16, PDR17, PGA3
